Relations of Homo sapiens AR in MSigDB transcription factor motif sets, through Pathway Commons

AR controls expression of AAMP; ABCG2; ABTB2; ACAP2; ACKR3; ACO2; ACSM3; ACTR3; ADAM7; ADCY6; ADCYAP1; ADGRB3; ADNP; AGER; AGRP; AKNAD1; ALDOA; AMMECR1; AMPH; AMY2A; ANGPT1; ANGPTL2; ANKRD2; ANKRD55; ANKS1A.
AR controls expression of AOC2; AP2B1; APEX2; APPBP2; ARHGAP26; ARMC5; ASXL1; ATP5F1A; ATP5MC1; ATP6V0A4; ATRNL1; ATXN1; B3GALT2; B3GNT6; BARHL2; BCL2L1; BCL6; BDNF; BEST3; BEST4; BHLHE22; BMP7; BNC2; BNIP3L; BRINP1.
AR controls expression of BRME1; BRMS1; BTBD3; BTK; C12orf50; C1orf21; C1orf210; C1orf43; C2CD2L; C6orf136; C6orf62; CA11; CADM1; CALCRL; CALD1; CALML6; CAMKK2; CAMSAP1; CAPNS2; CAPRIN1; CASK; CBLB; CBLN4; CCAR2; CCDC191.
AR controls expression of CCDC6; CD34; CD36; CD37; CD40LG; CD52; CDC14A; CDC42EP3; CDIN1; CDK14; CDKL5; CDKN1A [PMID 27132804]; CDKN2C; CEP41; CEP57; CFAP65; CHCHD7; CHD2; CHRDL1; CIAO2A; CIC; CITED1; CKB; CLDN10; CLDN12.
AR controls expression of CLDN17; CLEC3A; CLUH; CNTLN; CNTN4; COPZ2; CORO2A; CORO6; COX7A2L; CPEB4; CPSF7; CREB5; CRY1; CSAD; CSMD3; CSRNP3; CUTA; CXCL14; CXCL17; CYLD; DAB2; DAB2IP; DACH1; DAGLA; DBNDD2.
AR controls expression of DCAF6; DCDC1; DCX; DDR1; DDX17; DENND2D; DERL3; DGCR8; DHX40; DLK2; DLL4; DLX3; DMD; DNAJA2; DNAJB4; DNAJC7; DNMT3A; DST; DSTN; DTNB; DYRK2; EAPP; ECI1; EIF2AK3; EIF2B3.
AR controls expression of EIF4E; EIF4EBP1; EIF4ENIF1; ELAPOR1; ELAVL2; ELAVL4; ELL2; ELMO1; ENOX2; EPB41L4B; EPG5; EPHA2; EPHA7; EPN1; ERBB4; ERG; ERGIC1; ERN1; ESRP2; ESRRB; ETV5; ETV6; EVA1B; EVA1C; EWSAT1.
AR controls expression of FA2H; FAAP100; FAM107A; FAM162A; FAM180A; FAM210A; FAM217B; FAM76B; FBRS; FBXL14; FBXW7; FCHSD2; FES; FEZF2; FGA; FGF13; FGF14; FGF17; FGF23; FGF6; FGF9; FIGN; FILIP1; FIP1L1; FKBP4.
AR controls expression of FOXA1; FOXA3; FOXJ3; FOXN3; FOXP2; FRMD5; FSHB; FST; FSTL5; FXYD1; GABARAPL2; GAL3ST3; GALNT15; GANC; GAP43; GARIN1B; GAS7; GCM1; GDAP1L1; GFAP; GJB1; GJD2; GJD4; GK; GLI1.
AR controls expression of GLRA2; GNA13; GNAI1; GNB1L; GNL3LP1; GNRHR; GOLGA2P5; GOT2; GPR3; GPRC6A; GREB1; GRHL2; GRIA3; GRID2; GRM8; GRWD1; GSDMA; GSK3B; GSR; GSX1; GTPBP1; GZF1; H2AJ; H2AZ1; HAPLN1.
AR controls expression of HCN4; HDAC9; HECTD4; HEXIM1; HIPK2; HIVEP1; HMGN5; HNRNPD; HNRNPUL1; HOXA10; HOXA2; HOXA3; HOXB3; HOXB6; HOXB7; HOXB9; HOXC12; HOXC4; HOXC6; HOXD3; HPD; HS3ST2; HSD17B2; HSPG2; HTR4.
AR controls expression of HYCC2; ID1; ID2; IGSF21; IGSF22; IKZF2; IL10; IL16; IL1RAPL1; IL23R; IL27; IL2RA; IMMT; INHBA; INO80; INO80D; IP6K2; IP6K3; IRAG1; ISL1; ITGA7; ITGB8; ITPKB; JAK2; JARID2.
AR controls expression of JOSD2; JPH1; JUP; KCNA5; KCNH2; KCNH5; KCNJ1; KCNJ2; KCNK10; KCNK12; KCNMB1; KCNN3; KCTD15; KCTD4; KDM2A; KHDRBS1; KIF13A; KIF6; KIRREL3; KLF15; KLHL10; KLHL3; KLHL5; KMT2B; KMT2C.
AR controls expression of KMT2D; KRIT1; KRT222; KTN1; LCP1 [PMID 27473015]; LDB2; LDHAL6B; LGI3; LHFPL1; LHX5; LIF; LIFR; LINC00114; LINC00472; LINC00670; LINC01565; LLGL2; LMNTD1; LMO1; LMOD1; LOX; LRFN4; LRP1; LRP5; LRRC8A.
AR controls expression of LRRK1; LRRN1; LRRN2; LRRN3; LSM14B; LUC7L; LUC7L3; LUZP1; MAGED1; MANF; MAP1B; MAP1LC3A; MAP2K5; MAP2K6; MAP2K7; MAP4; MAP4K5; MAPK3; MAPKAPK5; MAPKAPK5-AS1; MBNL1; MCC; MCMBP; MEF2C; MICALL1.
AR controls expression of MIDEAS; MITF; MKRN4P; MLX; MNT; MPLKIP; MROH7; MST1R; MSTN; MT2A; MTDH; MTF1; MTMR10; MTMR11; MTRF1L; MXD4; MYH13; MYLK; NALF2; NAT14; NAT8L; NBEA; NCDN; NCKIPSD; NDC1.
AR controls expression of NDP; NDRG2; NDST2; NDUFB3; NECAB3; NEO1; NFE2; NFIL3; NIPBL; NKIRAS2; NKX2-2; NLK; NNAT; NNT; NOC3L; NOG; NOL4L; NOTCH4; NPHP4; NPM3; NR1D1; NR2F1; NR6A1; NRG2; NRGN.
AR controls expression of NRXN3; NSD1; NSUN5P2; NT5C3B; NYAP1; OLA1; OLFM1; ONECUT2; ORC1; OTP; OTX2; OVOL2; PA2G4; PAK1IP1; PAM; PANK1; PAX3; PAX9; PBRM1; PCBP4; PCDH1; PCDH8; PCDH9; PCF11; PCGF1.
AR controls expression of PDE6D; PDHA1; PDIA2; PDIA5; PDXK; PDYN; PDZD7; PDZK1; PER1; PER2; PFKFB4; PGF; PHC2; PHF12; PHF21A; PHF5A; PHLDB1; PHOX2B; PIEZO2; PIGV; PIM2; PITX2; PITX3; PKP4; PLA2G2F.
AR controls expression of PLAG1; PLEKHA6; PLPPR1; PMEL; PMP22; PNKD; POLE3; POU2F3; POU3F3; PPARA; PPARGC1A; PPM1E; PPM1N; PPP1CC; PPP1R16A; PPP1R2B; PPP1R3D; PPP2R1B; PPP2R2B; PPP3CB; PPP4R3B; PRDM1; PRDM10; PRG4; PRKAG1.
AR controls expression of PRM1; PRMT6; PRPF38A; PRPF38B; PSMA6; PSME2; PSMF1; PTCH1; PTCHD1; PTGER2; PTH1R; PUM2; PURA; PXN; PYGM; PYGO2; QTRT2; R3HDM2; RAB10; RAB11A; RAB11FIP1; RAB1B; RABL6; RANBP9; RAP2C.
AR controls expression of RAPGEF6; RARB; RBBP6; RBBP9; RBFOX1; RBM15B; RBM24; RBM3; RBMS1; RBMS2; RBMXL2; RCN1; RELCH; RERE; RHEB; RHOB; RIMOC1; RIMS2; RIMS4; RINT1; RMDN2; RNMT; RPA3; RPL28; RPRM.
AR controls expression of RRBP1; RREB1; RTKN; RTL10; RTL3; RTN4; RUNX1T1; RUSC1-AS1; RWDD1; S100A5; S100PBP; S1PR1; SARNP; SAT1; SATB1; SCN3B; SDC1; SDCBP2; SDHAF2; SEC16B; SEM1; SEMA4C; SERBP1; SESN3; SEZ6.
AR controls expression of SF3B1; SFXN5; SGK1; SGK2; SH2D3C; SH3BGRL; SHH; SIK3; SIN3A; SIPA1; SIRPA; SIX1; SIX3; SKAP1; SKIL; SKP2; SLAIN1; SLC10A2; SLC12A1; SLC12A8; SLC13A1; SLC16A6; SLC18A1; SLC22A11; SLC22A17.
AR controls expression of SLC22A2; SLC22A6; SLC25A1; SLC25A12; SLC25A25; SLC25A5; SLC29A2; SLC30A2; SLC38A3; SLC43A1; SLC4A7; SLC6A9; SLC7A8; SLC9A1; SLC9A5; SLC9A9; SLITRK1; SMAD1; SMOC1; SMOX; SMYD5; SNAP25; SNX1; SNX2; SORBS2.
AR controls expression of SOS2; SOX10; SOX14; SP6; SPATA2; SPATA31G1; SPATA7; SPEG; SPOCK2; SPRED1; SPTAN1; SPTBN1; SREK1; SRP68; SRPK1; SRPK2; SRSF8; STARD6; STIM1; STMN1; STOML2; STRIP1; STX12; STX19; SUGCT.
AR controls expression of SULT2A1; SUMO4; SUPT16H; SYMPK; SYNCRIP; SYNJ2BP; SYNRG; SYT14P1; SYT16; TAFA1; TBC1D15; TBC1D21; TBL1X; TBR1; TBX6; TCF7; TEK; TET2; TFAP2D; TFDP2; TGIF1; TGM5; THG1L; TIAL1; TIMM8A.
AR controls expression of TINAG; TLE3; TLK1; TLX2; TLX3; TM9SF2; TMBIM6; TMED9; TMEM101; TMEM161B; TMEM196; TMEM37; TMEM62; TMEM71; TMEM86A; TMTC1; TNFSF12; TNFSF12-TNFSF13; TNNI1; TNRC6A; TNRC6C; TNS2; TOM1L2; TOMM40; TP53BP1.
AR controls expression of TPM3; TRAF6; TRERF1; TREX2; TRIM50; TRIM54; TRIM63; TRIP11; TRPS1; TSC22D3; TSHZ3; TSPAN5; TSPYL2; TSSK3; TXNIP; UBALD2; UBE2D3; UBE2K; UBE2R2; UBE2Z; UBR5; UFC1; UGGT1; UHRF2; USP2.
AR controls expression of USP44; USP54; UVRAG; VAX1; VCPIP1; VGF; VPS45; VTA1; VWA7; WBP1L; WDFY3; WDR47; WFIKKN2; WNT11; WNT3; WNT7A; WNT9A; WT1-AS; WWC1; XK; YAP1; YTHDF3; ZBTB47; ZFP36L2; ZFPM1.
AR controls expression of ZFYVE26; ZHX2; ZIC1; ZIC4; ZMYND8; ZNF202; ZNF217; ZNF32; ZNF423; ZNF513; ZNF532; ZNF541; ZNF575; ZNF654; ZNF768; ZP3.
AR has its expression controlled by EGR1; EGR2; EGR3; FOXA1; LEF1; POU2F1; PTF1A; SP1 [PMID 17409431]; SPI1.